Organism: Schizosaccharomyces pombe
Source: PomBase single-locus phenotype annotations

Genes whose perturbation gives this phenotype (45):
- rps502 (40S ribosomal protein uS7): rps502delta (deletion, cell growth assay) PMID:37787768
- rps001 (40S ribosomal protein uS2): rps001delta (deletion, cell growth assay) PMID:37787768
- rps902 (40S ribosomal protein uS4): rps902delta (deletion, cell growth assay) PMID:37787768
- myo52 (myosin type V): myo52delta (deletion, cell growth assay) PMID:37787768
- ies6 (Ino80 complex subunit Les6): ies6delta (deletion, cell growth assay) PMID:37787768
- mei2 (RNA-binding protein Mei2): mei2delta (deletion, cell growth assay) PMID:37787768
- nab3 (poly(A)-binding protein Nab3): nab3delta (deletion, cell growth assay) PMID:37787768
- ubi1 (ubiquitin-60S ribosomal protein L40 fusion protein): ubi1delta (deletion, cell growth assay) PMID:37787768
- eap1 (eIF4E-associated protein Eap1): eap1delta (deletion, cell growth assay) PMID:37787768
- mfm2 (M-factor precursor Mfm2): mfm2delta (deletion, cell growth assay) PMID:37787768
- nup37 (nucleoporin): nup37delta (deletion, cell growth assay) PMID:37787768
- SPOM_SPCC24B10.02C (NAD/NADH kinase): SPCC24B10.02cdelta (deletion, cell growth assay) PMID:37787768
- spt6 (transcription elongation factor Spt6): spt6delta (deletion, cell growth assay) PMID:37787768
- atp4 (F0-ATPase subunit atp4): atp4delta (deletion, cell growth assay) PMID:37787768
- rpa12 (DNA-directed RNA polymerase I core subunit Rpa12): rpa12delta (deletion, cell growth assay) PMID:37787768
- cti6 (Rpd3L histone deacetylase complex PHD finger subunit Cti6): cti6delta (deletion, cell growth assay) PMID:37787768
- naa20 (NatB N-acetyltransferase complex catalytic subunit Naa20): naa20delta (deletion, cell growth assay) PMID:37787768
- SPOM_SPAC16A10.03C (Pep5/Vps11-like zinc finger domain-containing protein): SPAC16A10.03cdelta (deletion, cell growth assay) PMID:37787768
- wis4 (MAP kinase kinase kinase Wis4): wis4delta (deletion, cell growth assay) PMID:37787768
- ccq1 (shelterin complex HEAT repeat subunit Ccq1): ccq1delta (deletion, cell growth assay) PMID:37787768
- vps26 (retromer complex arrestin related endocytic adaptor ubunit Vps26): vps26delta (deletion, cell growth assay) PMID:37787768
- cyc3 (cytochrome c heme lyase): cyc3delta (deletion, cell growth assay) PMID:37787768
- mcp1 (protein mcp1): mcp1delta (deletion, cell growth assay) PMID:37787768
- ssp2 (AMP-activated serine/threonine-protein kinase catalytic subunit Ssp2): ssp2delta (deletion, cell growth assay) PMID:37787768
- SPOM_SPBC1198.03C (uncharacterized protein): SPBC1198.03cdelta (deletion, cell growth assay) PMID:37787768
- SPOM_SPBPB10D8.07C (transporter): ssu4delta (deletion, cell growth assay) PMID:37787768
- SPOM_SPCC594.02C (uncharacterized protein): SPCC594.02cdelta (deletion, cell growth assay) PMID:37787768
- atf1 (Atf-CREB family transcription factor Atf1): atf1delta (deletion, cell growth assay) PMID:37787768
- cbp1 (ARS-binding protein Cbp1): cbp1delta (deletion, cell growth assay) PMID:37787768
- cap1 (adenylyl cyclase-associated protein Cap1): cap1delta (deletion, cell growth assay) PMID:37787768
- cyc1 (cytochrome c): cyc1delta (deletion, cell growth assay) PMID:37787768
- utp16 (U3 snoRNP-associated protein Utp16): utp16delta (deletion, cell growth assay) PMID:37787768
- pvg5 (Golgi 4,6-pyruvylated galactose (PvGal) residue biosynthesis protein Pvg5): pvg5delta (deletion, cell growth assay) PMID:37787768
- hip4 (histone H3.3-H4 chaperone, HIR complex subunit Hip4): hip4delta (deletion, cell growth assay) PMID:37787768
- SPOM_SPCC1259.16 (uncharacterized protein): SPCC1259.16delta (deletion, cell growth assay) PMID:37787768
- fil1 (zf-GATA type transcription factor): fil1delta (deletion, cell growth assay) PMID:37787768
- vps29 (retromer complex subunit Vps29): vps29delta (deletion, cell growth assay) PMID:37787768
- rpl39 (60S ribosomal protein eL39 RPL39): rpl39delta (deletion, cell growth assay) PMID:37787768
- plc1 (phosphoinositide phospholipase C Plc1): plc1delta (deletion, cell growth assay) PMID:37787768
- fkh1 (FKBP-type peptidyl-prolyl cis-trans isomerase Fkh1): fkh1delta (deletion, cell growth assay) PMID:37787768
- eng1 (cell septum surface endo-1,3-beta-glucanase Eng1): eng1delta (deletion, cell growth assay) PMID:37787768
- rpp201 (ribosomal protein P2): rpp201delta (deletion, cell growth assay) PMID:37787768
- ecm33 (extracellular leucine-rich repeat domain, receptor L domain-like Ecm33): ecm33delta (deletion, cell growth assay) PMID:37787768
- puf5 (pumilio family RNA-binding protein Puf5): puf5delta (deletion, cell growth assay) PMID:37787768
- cmc2 (cytochrome c oxidase biogenesis protein cmc2): cmc1delta (deletion, cell growth assay) PMID:37787768

Phenotype: resistance to X-rays and rapamycin during vegetative growth
A cell phenotype observed in the vegetative growth phase of the life cycle in which cells show increased resistance to a combination of X-rays and ramapycin.
Identifier: FYPO:0009065
Synonyms: increased vegetative cell population growth when treated with rapamycin and X-rays; resistant to X-rays and rapamycin during vegetative growth
Parent terms: is a increased resistance to chemical during vegetative growth; is a resistance to stress during vegetative growth
